Organism: Homo sapiens
Source: miEAA, miRWalk GO mature

microRNAs (57):
hsa-miR-196a-5p, hsa-miR-192-5p, hsa-miR-93-3p, hsa-miR-92a-3p, hsa-miR-937-3p, hsa-miR-1-3p, hsa-miR-18a-3p, hsa-miR-124-3p, hsa-miR-423-3p, hsa-miR-320c, hsa-miR-324-5p, hsa-miR-29a-3p, hsa-miR-378a-3p, hsa-miR-23b-3p, hsa-miR-34a-5p, hsa-miR-335-5p, hsa-miR-26b-5p, hsa-miR-125b-5p, hsa-miR-373-3p, hsa-miR-1296-5p, hsa-miR-98-5p, hsa-let-7c-5p, hsa-miR-16-5p, hsa-miR-193b-3p, hsa-miR-940,
hsa-miR-183-5p, hsa-miR-17-5p, hsa-miR-214-3p, hsa-miR-130b-5p, hsa-miR-30b-5p, hsa-miR-186-5p, hsa-miR-181b-5p, hsa-miR-877-3p, hsa-miR-615-3p, hsa-let-7e-5p, hsa-miR-148b-3p, hsa-miR-484, hsa-miR-320a-3p, hsa-miR-30a-5p, hsa-miR-215-5p, hsa-miR-128-3p, hsa-let-7b-5p, hsa-miR-155-5p, hsa-miR-497-5p, hsa-miR-320b, hsa-miR-222-3p, hsa-miR-193a-3p, hsa-miR-221-3p, hsa-miR-15b-5p, hsa-miR-361-5p,
hsa-miR-10a-5p, hsa-miR-30c-5p, hsa-miR-375-3p, hsa-miR-769-3p, hsa-miR-744-5p, hsa-miR-148a-3p, hsa-let-7a-5p

microRNA set: GO0005758 mitochondrial intermembrane space
